Organism: Homo sapiens
Source: miEAA, miRTarBase mature

microRNAs (8):
hsa-miR-3194-5p, hsa-miR-324-3p, hsa-miR-4768-3p, hsa-miR-665, hsa-miR-6807-5p, hsa-miR-6858-3p, hsa-miR-6888-5p, hsa-miR-8066

microRNA set: IAH1
